prostanoid metabolic process
Bos taurus, Gene Ontology annotations

The chemical reactions and pathways involving prostanoids, any compound based on or derived from the prostanoate structure.

Identifier: GO:0006692
Synonyms: prostanoid metabolism
Parent terms: is a icosanoid metabolic process; is a unsaturated fatty acid metabolic process
Child terms with annotated genes: prostaglandin metabolic process (27); prostanoid biosynthetic process (12)
Aspect: biological process
Evidence codes: IEA electronic annotation; ISS sequence or structural similarity

Genes annotated directly (1):
- MGST3 (microsomal glutathione S-transferase 3): involved in, ISS; IEA

Further genes annotated to more specific terms (27):
- 20ALPHA-HSD (placental and ovary 20alpha hydroxysteroid dehydrogenase protein)
- ACOX1 (acyl-CoA oxidase 1)
- AKR1B1 (aldo-keto reductase family 1, member B1 (aldose reductase))
- AKR1C3
- AKR1C4 (aldo-keto reductase family 1, member C4 (chlordecone reductase; 3-alpha hydroxysteroid dehydrogenase, type I; dihydrodiol dehydrogenase 4))
- CD74 (CD74 molecule)
- DAGLB (diacylglycerol lipase beta)
- GSTA1 (glutathione S-transferase alpha 1)
- HPGD (15-hydroxyprostaglandin dehydrogenase)
- HPGDS (hematopoietic prostaglandin D synthase)
- LOC132342107 (dihydrodiol dehydrogenase 3-like)
- LOC281806 (glutathione S-transferase pi 1)
- LOC327709 (glutathione S-transferase M1)
- LOC506594 (prostaglandin F synthase 1-like)
- PLA2G4A (phospholipase A2 group IVA)
- PRXL2B (peroxiredoxin like 2B)
- PTGDS (prostaglandin D2 synthase)
- PTGES (prostaglandin E synthase)
- PTGES2 (prostaglandin E synthase 2)
- PTGES3 (prostaglandin E synthase 3)
- PTGIS (prostaglandin I2 synthase)
- PTGR1 (prostaglandin reductase 1)
- PTGR2 (prostaglandin reductase 2)
- PTGS1 (prostaglandin-endoperoxide synthase 1)
- PTGS2 (prostaglandin-endoperoxide synthase 2)
- TBXAS1 (thromboxane A synthase 1)
- TNFRSF1A (TNF receptor superfamily member 1A)
